# vein smooth muscle contraction

Organism: Bos taurus
Source: Gene Ontology annotations
Aspect: biological process
Evidence codes: IBA biological aspect of ancestor; IEA electronic annotation

A process in which force is generated within smooth muscle tissue, resulting in a change in muscle geometry. This process occurs in the vein. Force generation involves a chemo-mechanical energy conversion step that is carried out by the actin/myosin complex activity, which generates force through ATP hydrolysis. The vein is a vessel carrying blood away from the capillary beds.

Genes annotated directly (3):
- EDNRB (endothelin receptor type B): involved in, IEA
- EDN2 (endothelin 2): involved in, IEA; IBA
- EDN1 (endothelin 1): involved in, IBA; IEA

Identifier: GO:0014826
Parent terms: is a phasic smooth muscle contraction; is a vascular associated smooth muscle contraction
